# SAGA-type Complex (GO:0070461)

Organism: Homo sapiens
Source: Enrichr library GO Cellular Component 2026
Set type: genes annotated to a Gene Ontology cellular component
Resource: http://www.geneontology.org/

Genes (35):
TAF6, TAF9B, SUPT20H, TADA3, TAF2, KAT2B, ATXN7L3, POLE4, DR1, MBIP, KAT2A, MAP3K7, SUPT7L, TAF9, POLE3, SGF29, TAF6L, TAF5, ENY2, TADA1, TAF4, YEATS2, KAT14, TRRAP, TADA2B,
TAF12, TAF5L, TAF10, TAF7, USP22, TADA2A, SUPT20HL1, SUPT20HL2, SUPT3H, WDR5
